# StemCell_Amundson08_990genes

Organism: Homo sapiens
Source: GeneSigDB
Tissue: Stem Cell
Study organism: Human
Platform: Custom cDNA Array
Source paper: PMID 18199535, SuppTable11

SuppTable 1. Genes responding to 8 Gy gamma-rays in at least 10% of cell lines

Genes (938):
ABCA1, ABCB4, AC135731.1, ACADM, ACADSB, ACAP2, ACHE, ACP5, ACSL4, ACTA1, ACVRL1, ACY1, ACYP2, ADAM10, ADAM12, ADAM9, ADGRE1, ADH6, ADORA2A, AFDN, AGL, AGO1, AHR, AHSG, AIMP1,
AKAP13, AKAP5, AKAP6, ALCAM, ALDH3B2, ALDOB, ALOX5, ALOX5AP, ALPI, AMPD3, AMPH, AMY2A, ANK1, ANK2, ANK3, ANKHD1-EIF4EBP3, ANOS1, ANXA8L1, AOAH, AP2B1, AP3B1, AP3B2, APC, APOC2, AQP5,
ARFGEF1, ARHGEF5, ARHGEF6, ARID4A, ARID4B, ARSD, ART3, ASGR2, ASPA, ATF3, ATM, ATP2B1, ATP2B4, ATP7A, ATR, ATRX, ATXN7, AURKA, AURKB, AVPR1A, AZGP1, BACE1, BARD1, BAZ1A, BAZ1B,
BAZ2B, BCHE, BCKDHB, BCL2, BDKRB2, BDNF, BIRC2, BIRC3, BIRC6, BLZF1, BMP6, BMP8A, BPI, BRAF, BRPF1, BTAF1, BTG2, BTK, BUB1, BUB1B, C1QB, C2, C22orf31, C4A, C4BPA,
C5, C6, CA1, CA6, CACNA2D2, CAD, CADM1, CAMK4, CAND1, CAND2, CAPZA1, CASP8AP2, CASR, CAST, CBLB, CBLN1, CBX6, CCDC6, CCL14, CCL4L2, CCL7, CCNA2, CCNB1, CCNB2, CCND2,
CCNF, CCNT1, CCNT2, CCT6A, CD14, CD163, CD1C, CD34, CD36, CD37, CD3D, CD3G, CD40, CD48, CD52, CD6, CD79A, CD79B, CD8A, CDC14A, CDC25C, CDC42BPA, CDC5L, CDC6, CDC7,
CDH3, CDH5, CDK1, CDK18, CDK6, CDKL5, CDKN1A, CDO1, CEACAM1, CEACAM6, CELA2A, CELA3A, CELA3B, CENPA, CENPE, CENPF, CENPN, CEPT1, CERS4, CFB, CFH, CFHR1, CFL2, CFP, CHD1,
CHD2, CHGA, CHI3L1, CHI3L2, CHKB, CHML, CHRNA4, CIITA, CIRSR, CKS2, CLDN10, CLGN, CLOCK, CLPS, CLUL1, CNR1, COCH, COL11A1, COL11A2, COL16A1, COL1A1, COL4A1, COL4A4, COL6A1, COL8A2,
COPA, COPS2, COX7B, CPEB4, CPN1, CPN2, CPNE6, CPS1, CPSF1, CR2, CRCP, CRHR1, CRMP1, CRP, CRYBA1, CRYM, CSE1L, CSF1R, CSNK1G3, CSTF3, CTNNA1, CTNNA2, CTNNAL1, CTSD, CTSK,
CTSO, CUL2, CWC27, CX3CL1, CXCL1, CXCL10, CXCL12, CXCL3, CXCL8, CXCL9, CYP11B1, CYP1A1, CYP1B1, CYP24A1, CYP27B1, CYP2A6, CYP2C8, CYP2C9, CYP2J2, CYP3A7, CYP4A11, CYTIP, DAB2, DAPK3, DAZL,
DCT, DDAH1, DDAH2, DDB2, DDC, DDI2, DDX17, DDX21, DEPP1, DGKA, DHX9, DIRAS3, DLD, DLK1, DLX4, DNAAF4, DNAJA2, DNMT3B, DNTTIP2, DOCK1, DPYD, DSP, DUSP3, DYNC1I1, ECE1,
EDN3, EDNRA, EEA1, EGR3, EIF2B1, EIF3A, EIF3E, EIF5A, ELF2, ELL2, EML1, ENG, ENPP1, ENTPD1, ENTREP1, EPHB6, EPS8, ERCC5, EREG, ERF, ESM1, ESPL1, EVI2A, EXO1, EXOC5,
EXTL1, EYA2, EYA3, F11, FABP1, FAM107A, FANCC, FBLN2, FBN1, FBXO2, FCGR2B, FGA, FGB, FGF12, FGF2, FGFBP1, FHIT, FILIP1L, FKBP8, FLT1, FMO1, FMO5, FOLR2, FOLR3, FOXF2,
FOXO1, FPR1, FST, FTCD, FUT4, FXR1, FXYD2, FZD6, FZR1, G6PC1, GABPA, GABRA1, GABRA6, GABRE, GADD45B, GALC, GALNT3, GAS1, GATA1, GATA3, GBP1, GC, GCDH, GCFC2, GCH1,
GCKR, GJA1, GJA4, GJB2, GLUL, GMFB, GNRH1, GNS, GOLGA4, GOLGA8A, GOLGB1, GP2, GPC6, GPD2, GPLD1, GPM6B, GPR143, GPR162, GPR19, GRIK3, GSR, GSTA2, GTPBP1, GUCY1A1, GYPB,
GZMH, H2AX, H4C15, HAAO, HAT1, HBG1, HBP1, HCK, HCLS1, HCRTR1, HFE, HIBCH, HIP1R, HIPK3, HIVEP2, HLA-A, HLA-C, HLA-DMB, HLA-DOA, HLA-DQB1, HLA-DRB1, HLTF, HMGXB4, HMMR, HNRNPA3,
HNRNPC, HOMER1, HOXA2, HPD, HPN, HRG, HS2ST1, HS3ST3A1, HSD17B3, HSD17B6, HSD3B1, HSF2BP, HSP90B1, HSPA1L, HSPA4L, HSPB2, HSPH1, HTR2B, HTR2C, HTR3A, HYAL1, ICA1, ID2, ID3, IDE,
IDO1, IFI16, IFIT2, IFITM1, IFT88, IGF2, IGHG1, IGLC3, IL15, IL18, IL1A, IL1B, IL1RAP, IL1RN, IL2RB, IL2RG, IL6ST, INPP4B, INSL4, IQGAP1, IQGAP2, IREB2, ITCH, ITGA2, ITGA2B,
ITGA6, ITGAL, ITGB1, ITGB2, ITGB4, ITGB8, ITGBL1, ITPR1, ITPR2, JAK1, JMJD1C, KAT14, KCNA1, KCNH2, KDM1B, KDM6A, KDR, KIF23, KIF2C, KIF3A, KIF5C, KIFC1, KIN, KLF7, KLRC2,
KMO, KMT2D, KNG1, KRT5, KYNU, LAD1, LAMC1, LARGE1, LBR, LCAT, LCP2, LEFTY2, LGALS7B, LHX1, LIG1, LIMK1, LIMK2, LIPC, LLGL1, LMNB1, LMO7, LNPEP, LPAR6, LRP5, LTBP2,
LUC7L3, LUM, LYZ, MAL, MALAT1, MAN1A1, MAN1A2, MAN2A1, MAOB, MAP1B, MAP2K6, MAP3K10, MAP4K1, MAPK1, MAPK4, MATN2, MAX, MB, MBD1, MDFIC, MDM2, MED1, MED13, MEF2A, MEF2C,
MEIS1, MET, METAP2, MFAP2, MFAP5, MGA, MINPP1, MIR9-1HG, MLLT3, MME, MMP10, MMP16, MMP9, MMUT, MN1, MNDA, MPDZ, MPP3, MRC1, MRE11, MRPS31, MSH2, MSH3, MSX1, MSX2,
MTM1, MTMR3, MUC5AC, MVK, MX1, MX2, MXD4, MYC, MYF6, MYH10, MYL11, MYL3, MYO10, MYO9A, MYO9B, MYOG, N4BP2L2, NAIP, NAMPT, NAP1L3, NBN, NCBP1, NCOA2, NDUFS6, NEAT1,
NEDD1, NEDD4, NEK1, NEK2, NEK3, NF1, NF2, NFIC, NFIX, NFKB2, NID1, NINJ1, NIPBL, NKTR, NKX2-1, NME1, NOS2, NOS3, NPAS2, NPAT, NPY1R, NR1D2, NR3C2, NRAP, NRCAM,
NT5E, NTRK3, NUCB1, NUCLEOLIN, NUDT1, OCLN, OLIG2, OLR1, OPRK1, ORC1, OSMR, OTUD4, OXTR, PABPC1, PAEP, PALLD, PANX1, PARVA, PAX8, PBX1, PCK1, PCM1, PCSK2, PDCD4, PDE1B,
PDE4A, PDE4DIP, PDE6G, PDE9A, PDGFRA, PDGFRB, PECAM1, PF4, PFKL, PFKM, PGAM1, PGGT1B, PGM3, PHC1, PHF6, PHKG2, PHLDA3, PI4KA, PIBF1, PIGA, PIK3R1, PKIA, PLAGL1, PLCB2, PLCB4,
PLEK, PLK1, PLK2, PLK3, PLN, PLOD2, PLOD3, PLPBP, PLXNB3, PLXNC1, PML, PMM2, PMP22, PMPCB, PMS1, PNN, POLD3, POLI, POPDC3, POU6F1, PPFIBP1, PPM1D, PPOX, PPP1R10, PPP1R12B,
PPP1R3C, PPP2R5A, PQBP1, PRKAB2, PRKAR2B, PRKCQ, PRKD1, PRKDC, PROS1, PRPF39, PRPF6, PRR29, PRR4, PRSS8, PSAP, PSG3, PSG5, PSG6, PSIP1, PTEN, PTGDS, PTGIR, PTGS2, PTH, PTH1R,
PTMA, PTN, PTPN1, PTPN13, PTPN7, PTPRC, PTPRCAP, PTPRD, PTPRN2, PTPRT, PTPRZ1, PTTG1, PVALB, RAB22A, RAB29, RAB40B, RAD52, RANBP6, RAP1GAP, RAPGEF2, RAPGEF3, RARA, RARB, RASA1, RASAL2,
RBBP8, RBL1, RBP1, RCAN2, RDX, REG1B, RELB, RELN, RERE, REST, RET, RETSAT, REV3L, RFC1, RFPL1S, RGN, RGPD2, RGS16, RGS3, RGS4, RHOB, RIGI, RIPK1, RLF, RNF6,
RNMT, RO60, ROBO1, ROCK1, ROCK2, RPAIN, RPL28, RPL3, RPL39L, RPN1, RPS6KA4, RRP1, RUBCN, RYR1, S1PR1, SACS, SALL2, SCAF11, SCAP, SCARB2, SCG2, SCGB2A2, SCN8A, SCUBE2, SDC2,
SDS, SEC31A, SEC63, SEPTIN4, SEPTIN7, SERF1A, SERPINA5, SERPINE1, SERPING1, SGCD, SGSM3, SH3BGR, SHROOM2, SIRT4, SKIL, SLA, SLC12A2, SLC15A1, SLC19A1, SLC1A3, SLC22A1, SLC22A4, SLC26A10P, SLC26A2, SLC2A5,
SLC4A4, SLC7A1, SLC7A2, SLIT3, SMAD5, SMARCA2, SMC4, SMG1, SNRPN, SOD2, SOS1, SP3, SPAG5, SPIN1, SPINK1, SPP1, SPRR2C, SPTA1, SSBP2, SSNA1, ST14, ST8SIA2, STAG1, STAMBP, STAR,
STK17B, STX6, SUOX, SUPT20H, SUPT6H, SVIL, SYNJ1, TACC3, TAF1, TAF2, TAF4, TBXA2R, TCERG1, TCHH, TCL6, TEC, TEKT2, TERF1, TFDP2, TGFA, TGFBR3, TGM2, TH, THBD, THBS1,
THBS2, THRAP3, TIE1, TIMELESS, TIMP3, TJP1, TLE4, TLK2, TLN1, TLR2, TM4SF5, TMED10, TMEFF1, TMF1, TMOD3, TNFAIP3, TNFRSF10B, TNFRSF10C, TNFRSF11B, TNFSF13B, TNPO1, TOB2, TOM1L1, TOPBP1, TPMT,
TPR, TRAF1, TRAF5, TRIB1, TRIM22, TRIM24, TRIM27, TRIO, TRIP11, TRIP12, TSC2, TSN, TSPAN13, TSPAN7, TSPAN8, TTK, TULP2, TUSC2, TYR, TYRP1, UBE3A, USO1, USP1, USP12, USP16,
USP32, USP8, USP9Y, VASP, VCAM1, VCX3A, VIPR1, VSNL1, WAS, WBP1L, WDR83OS, WEE1, WNK2, WT1, XK, XPA, XPC, XRCC1, XRCC4, ZBED11, ZBTB33, ZBTB6, ZER1, ZFX, ZMYM6,
ZNF124, ZNF146, ZNF175, ZNF177, ZNF184, ZNF22, ZNF23, ZNF273, ZNF280B, ZNF345, ZNF35, ZNF43, ZPBP
